Relations of Homo sapiens CHRM3 in MSigDB transcription factor motif sets, through Pathway Commons

CHRM3 has its expression controlled by GATA1; SREBF1.